Organism: Homo sapiens
Source: miEAA, GO Annotations indirect mature

microRNAs (6):
- hsa-miR-34a-5p
- hsa-miR-218-5p
- hsa-miR-106b-3p
- hsa-miR-760
- hsa-miR-330-3p
- hsa-miR-155-5p

microRNA set: negative regulation of smooth muscle cell chemotaxis (GO:0071672)
